Organism: Homo sapiens
Source: Gene Ontology annotations
Aspect: molecular function
Evidence codes: IDA direct assay; IMP mutant phenotype

Genes annotated directly (2):
- ADCYAP1 (adenylate cyclase activating polypeptide 1): enables, IDA PMID:35477937; IMP (part of neuropeptide hormone activity; part of adenylate cyclase-activating G protein-coupled receptor signaling pathway) PMID:35477937
- VIP (vasoactive intestinal peptide): enables, IDA (part of neuropeptide hormone activity; part of adenylate cyclase-activating G protein-coupled receptor signaling pathway; occurs in extracellular region) PMID:8933357

GO term: type 2 vasoactive intestinal polypeptide receptor binding
Binding to a type 2 vasoactive intestinal polypeptide receptor.
Identifier: GO:0031892
Synonyms: type 3 PACAP receptor binding
Parent terms: is a vasoactive intestinal polypeptide receptor binding
